Corpus_callosum (part 2 of 3)
Homo sapiens, Enrichr library Jensen TISSUES

Set type: genes or proteins expressed in a tissue or cell type
Resource: http://tissues.jensenlab.org/

Genes, continued:
GPD1L, GPD2, GPER1, GPHN, GPI, GPM6A, GPM6B, GPN1, GPN2, GPN3, GPNMB, GPR101, GPR107, GPR108, GPR12, GPR137, GPR137B, GPR141, GPR146, GPR155, GPR158, GPR17, GPR176, GPR183, GPR22,
GPR27, GPR3, GPR37, GPR61, GPR75, GPR84, GPR88, GPRASP1, GPRASP2, GPRASP3, GPRC5B, GPRIN1, GPRIN3, GPS1, GPS2, GPSM1, GPT, GPT2, GRAMD1A, GRAMD1B, GRAMD1C, GRAMD2B, GRAMD4, GRB10, GRB2,
GREB1, GREM1, GRHPR, GRIA1, GRIA2, GRIA3, GRIA4, GRID1, GRIK1-AS2, GRIK3, GRIK5, GRIN1, GRIN2A, GRIN2B, GRIN2C, GRIN2D, GRIN3A, GRINA, GRIPAP1, GRK2, GRK3, GRK4, GRK6, GRM2, GRM3,
GRM5, GRN, GRPEL1, GRPEL2, GRPR, GRSF1, GSC2, GSG1, GSK3A, GSK3B, GSKIP, GSN, GSPT1, GSR, GSS, GSTA4, GSTM1, GSTM2, GSTM4, GSTM5, GSTO1, GSTP1, GSTT2, GSTZ1, GSX1,
GTF2A1, GTF2B, GTF2F1, GTF2H1, GTF2H2, GTF2H3, GTF2H4, GTF2IRD1, GTF3A, GTF3C1, GTF3C2, GTF3C4, GTF3C5, GTF3C6, GTPBP1, GTPBP10, GTPBP2, GTPBP4, GUCD1, GUCY1A1, GUCY1A2, GUCY1B1, GUF1, GUK1, GULP1,
GUSB, GYG1, GYG2, GYS1, GZF1, H0Y5Z1, H0Y812, H1-4, H1-8, H2AC12, H2AC20, H2AC21, H2AC25, H2AJ, H2AZ1, H2AZ2, H2BC13, H2BC26, H2BC3, H3-3B, H3BPU6, H3C1, H3C14, H4C11, HAAO,
HABP4, HACD3, HACE1, HACL2, HADH, HADHA, HADHB, HAGH, HAGHL, HAPSTR1, HARBI1, HARS1, HARS2, HAS3, HAT1, HAUS1, HAUS2, HAUS4, HAUS5, HAUS6, HAVCR2, HAX1, HBA2, HBB, HBEGF,
HBP1, HBS1L, HCCS, HCFC1, HCFC1R1, HCFC2, HCLS1, HCN1, HCN2, HCRT, HCST, HDAC1, HDAC10, HDAC11, HDAC2, HDAC3, HDAC4, HDAC5, HDAC7, HDAC9, HDDC2, HDGF, HDGFL1, HDHD2, HDHD3,
HDHD5, HDLBP, HEATR5A, HEATR5B, HEATR6, HEATR9, HEBP1, HEBP2, HECTD1, HECTD3, HECTD4, HECW1, HECW2, HEG1, HELZ, HEPACAM, HERC1, HERC2, HERC3, HERC4, HERPUD1, HERPUD2, HES1, HES6, HEXA,
HEXB, HEXD, HEXIM1, HEY1, HEY2, HGFAC, HHEX, HHIP, HIBCH, HIC2, HID1, HIF1A, HIF1AN, HIF3A, HIGD1A, HIGD2A, HIKESHI, HINFP, HINT1, HINT2, HINT3, HIPK1, HIPK2, HIPK3, HIRIP3,
HIVEP1, HIVEP2, HIVEP3, HJURP, HK1, HLA-B, HLA-C, HLA-DMA, HLA-DOA, HLA-DPA1, HLA-DPB1, HLA-DQA1, HLA-DQA2, HLA-DRA, HLA-E, HLA-F, HLA-G, HLF, HLTF, HM13, HMBOX1, HMG20A, HMG20B, HMGA1, HMGB1,
HMGB2, HMGB3, HMGCS1, HMGN1, HMGN2, HMGN3, HMGN4, HMGN5, HMGXB4, HMOX1, HMOX2, HNRNPA0, HNRNPA1, HNRNPA2B1, HNRNPA3, HNRNPAB, HNRNPC, HNRNPDL, HNRNPF, HNRNPH1, HNRNPH2, HNRNPH3, HNRNPK, HNRNPL, HNRNPLL,
HNRNPM, HNRNPR, HNRNPU, HNRNPUL2, HOMER1, HOMER2, HOMER3, HOMEZ, HOOK3, HORMAD1, HOXA5, HOXA7, HOXB3, HOXB8, HOXC12, HOXC13, HOXD1, HOXD11, HOXD9, HP1BP3, HPCA, HPCAL1, HPCAL4, HPF1, HPN,
HPRT1, HPS1, HPS3, HPS4, HRC, HRH3, HRNR, HS3ST4, HS3ST5, HS6ST1, HSBP1, HSD17B1, HSD17B10, HSD17B12, HSD17B14, HSD17B4, HSD17B6, HSD17B7, HSD17B8, HSD3B1, HSDL1, HSDL2, HSF1, HSF2, HSF4,
HSP90AA1, HSP90AB1, HSP90B1, HSPA12A, HSPA12B, HSPA13, HSPA1A, HSPA2, HSPA4, HSPA5, HSPA8, HSPA9, HSPB1, HSPB2, HSPBAP1, HSPBP1, HSPD1, HSPE1, HSPH1, HTATIP2, HTATSF1, HTR2C, HTR3C, HTR5A, HTRA1,
HTRA2, HTT, HUS1, HVCN1, HYAL1, HYCC1, HYCC2, HYDIN, HYI, HYOU1, IARS1, IARS2, IBTK, ICA1L, ICAM1, ICAM2, ICAM3, ICAM5, ICE1, ICE2, ICMT, ID1, ID2, ID4, IDE,
IDH1, IDH2, IDH3A, IDH3B, IDH3G, IDI1, IDS, IDUA, IER2, IER3, IER5, IFFO2, IFI16, IFI27, IFI27L2, IFI30, IFI44, IFI44L, IFI6, IFIT1, IFIT2, IFIT3, IFITM2, IFNAR1, IFNAR2,
IFNGR1, IFNGR2, IFRD1, IFT122, IFT172, IFT20, IFT22, IFT27, IFT38, IFT46, IFT52, IFT54, IFT56, IFT57, IFT70B, IFT80, IFT81, IGBP1, IGDCC4, IGF1R, IGF2, IGF2R, IGFBP2, IGFBP3, IGFBP6,
IGFBP7, IGHMBP2, IGSF1, IGSF11, IGSF21, IGSF6, IGSF8, IGSF9B, IHH, IK, IKBIP, IKBKB, IKBKE-AS1, IKBKG, IKZF2, IKZF4, IKZF5, IL10RB, IL11RA, IL13RA1, IL17D, IL17RA, IL17RB, IL17RC, IL18BP,
IL1RAPL2, IL27, IL34, IL3RA, IL6, IL6R, IL6ST, ILF2, ILF3, ILK, ILKAP, IMMT, IMP3, IMP4, IMPA1, IMPACT, IMPDH1, IMPDH2, IMPG2, INA, INCENP, INF2, ING2, ING3, ING4,
ING5, INHBA, INHBB, INIP, INO80B, INO80D, INO80E, INPP1, INPP4A, INPP5A, INPP5D, INPP5E, INPP5F, INPP5J, INPP5K, INPPL1, INSM1, INSR, INTS10, INTS11, INTS12, INTS13, INTS14, INTS15, INTS2,
INTS3, INTS4, INTS7, INTU, IP6K2, IP6K3, IPCEF1, IPO13, IPO5, IPO7, IPO8, IPO9, IPPK, IQCC, IQCE, IQCJ, IQCK, IQGAP1, IQSEC1, IQSEC2, IQSEC3, IRAG1, IRAK1, IRAK2, IREB2,
IRF1, IRF2, IRF2BP1, IRF2BP2, IRF2BPL, IRF3, IRF5, IRF8, IRF9, IRS2, IRX1, IRX2, IRX3, IRX5, ISCA1, ISCA2, ISCU, ISG20, ISG20L2, ISLR2, ISOC1, ISOC2, ISY1, ISYNA1, ITCH,
ITFG1, ITFG2, ITGA2, ITGA3, ITGA6, ITGA7, ITGAM, ITGAV, ITGAX, ITGB1, ITGB2, ITGB4, ITGB5, ITGB7, ITGB8, ITIH5, ITM2A, ITM2B, ITM2C, ITPA, ITPK1, ITPKA, ITPKB, ITPR1, ITPR2,
ITPR3, ITPRID2, ITSN1, ITSN2, IVD, IVNS1ABP, IWS1, IZUMO4, JADE2, JADE3, JAG2, JAGN1, JAK1, JAK2, JAM2, JAM3, JARID2, JCAD, JDP2, JKAMP, JMJD1C, JMJD4, JMJD6, JMJD7, JMJD8,
JMY, JOSD1, JOSD2, JPH3, JPH4, JPT1, JUN, JUNB, JUND, JUP, KALRN, KANK1, KANK3, KANSL1, KANSL1L, KANSL2, KANSL3, KARS1, KAT14, KAT2A, KAT2B, KAT5, KAT6A, KAT6B, KAT7,
KAT8, KATNAL1, KATNAL2, KATNB1, KATNIP, KAZN, KBTBD2, KBTBD4, KBTBD6, KBTBD7, KCMF1, KCNA1, KCNA2, KCNA3, KCNA4, KCNA5, KCNA6, KCNAB1, KCNAB2, KCNB1, KCNC1, KCNC2, KCNC3, KCNC4, KCND3,
KCNF1, KCNG1, KCNH2, KCNH3, KCNH4, KCNH8, KCNIP1, KCNIP2, KCNIP3, KCNJ10, KCNJ13, KCNJ2, KCNJ3, KCNJ4, KCNJ9, KCNK1, KCNK9, KCNMA1, KCNMB1, KCNMB3, KCNMB4, KCNN2, KCNN3, KCNQ2, KCNQ3,
KCNQ5, KCNT1, KCTD10, KCTD12, KCTD15, KCTD17, KCTD2, KCTD20, KCTD3, KCTD5, KCTD6, KCTD7, KDELR1, KDELR2, KDM1A, KDM1B, KDM2A, KDM2B, KDM3B, KDM4A, KDM4B, KDM5A, KDM5B, KDM5C, KDM5D,
KDM6A, KDM6B, KDSR, KEAP1, KEL, KHDC4, KHDRBS1, KHDRBS2, KHDRBS3, KHSRP, KIAA0319, KIAA0753, KIAA0930, KIAA1143, KIAA1191, KIAA1549, KIAA1549L, KIAA1586, KIAA1671, KIAA1755, KIAA1958, KIAA2013, KICS2, KIDINS220, KIF12,
KIF13A, KIF13B, KIF16B, KIF17, KIF19, KIF1A, KIF1B, KIF1C, KIF21A, KIF21B, KIF22, KIF26B, KIF27, KIF2A, KIF3A, KIF3B, KIF3C, KIF5A, KIF5B, KIF5C, KIF6, KIFAP3, KIFBP, KIFC2, KIFC3,
KIN, KIRREL2, KIRREL3, KIT, KLC1, KLC2, KLC4, KLF10, KLF13, KLF15, KLF16, KLF2, KLF3, KLF4, KLF6, KLF7, KLF9, KLHDC1, KLHDC10, KLHDC2, KLHDC3, KLHL11, KLHL12, KLHL2, KLHL22,
KLHL24, KLHL26, KLHL28, KLHL3, KLHL30, KLHL32, KLHL4, KLHL5, KLK10, KLK5, KLK6, KLK7, KLKB1, KLRC2, KM-PA-2, KMT2A, KMT2C, KMT2D, KMT2E, KMT5B, KMT5C, KNCN, KNOP1, KNSTRN, KPLCE,
KPNA1, KPNA3, KPNA4, KPNA5, KPNB1, KRABD2, KRABD3, KRABD4, KRAS, KRCC1, KREMEN2, KRIT1, KRR1, KRT10, KRT40, KRT8, KRT81, KRT83, KRTAP2-2, KRTCAP2, KRTCAP3, KSR2, KTN1, KTN1-AS1, KXD1,
KY, KYAT1, KYNU, L1CAM, L3HYPDH, L3MBTL2, L3MBTL3, LACTB, LAGE3, LAIR1, LAIR2, LAMA2, LAMA4, LAMA5, LAMB1, LAMB2, LAMC3, LAMP1, LAMP2, LAMP5, LAMTOR1, LAMTOR3, LAMTOR5, LANCL1, LANCL2,
LAP3, LAPTM4A, LAPTM4B, LARGE1, LARP1, LARP1B, LARP4, LARP4B, LARP6, LARP7, LARS1, LARS2, LAS1L, LASP1, LAT, LAT2, LATS1, LAYN, LBR, LCA5, LCAT, LCE1D, LCE3D, LCE3E, LCE5A,
LCMT1, LCN8, LCOR, LCP1, LCP2, LDB1, LDB2, LDB3, LDHA, LDHB, LDHD, LDLR, LDLRAD3, LDLRAP1, LDOC1, LEF1, LEMD2, LEMD3, LENG1, LENG8, LEO1, LEPR, LEPROTL1, LETM2, LFNG,
LGALS1, LGALS3BP, LGALS8, LGALS9, LGALSL, LGI1, LGI3, LGI4, LGMN, LGR4, LGR5, LHB, LHFPL2, LHFPL3, LHPP, LHX1, LHX2, LHX6, LIFR, LIG1, LIG3, LIG4, LILRA1, LILRA4, LILRB1,
LILRB4, LILRB5, LIMCH1, LIMD2, LIMK1, LIMK2, LIMS1, LIMS2, LIN28A, LIN7B, LIN7C, LIN9, LINC01465, LINC01561, LINC03124, LINGO1, LIPA, LIPE, LIX1, LIX1L, LLGL1, LLPH, LMAN1, LMAN1L, LMAN2,
LMBR1, LMBRD1, LMBRD2, LMCD1, LMF1, LMF2, LMNA, LMNB2, LMNTD2, LMO3, LMO4, LMO7, LMOD1, LMTK1, LMTK2, LMTK3, LNPEP, LNPK, LNX1, LOC100129307, LOC100286914, LOC100653515, LOC100996584, LOC389199, LONP1,
LONP2, LONRF1, LOX, LOXL3, LPAR6, LPCAT2, LPCAT4, LPIN1, LPIN2, LPL, LPXN, LRATD1, LRATD2, LRBA, LRCH2, LRCH3, LRFN3, LRFN4, LRIF1, LRIG1, LRIG2, LRP1, LRP10, LRP11, LRP1B,
LRP2, LRP2BP, LRP3, LRP4, LRP6, LRP8, LRPAP1, LRPPRC, LRR1, LRRC1, LRRC28, LRRC37A, LRRC37A3, LRRC37B, LRRC4, LRRC40, LRRC41, LRRC47, LRRC49, LRRC4B, LRRC4C, LRRC58, LRRC59, LRRC7, LRRC8A,
LRRC8B, LRRC8C, LRRC8D, LRRCC1, LRRFIP1, LRRFIP2, LRRK1, LRRN1, LRRN3, LRRN4, LRRN4CL, LRRTM1, LRRTM2, LRRTM3, LRRTM4, LRSAM1, LRTM1, LRTOMT, LRWD1, LSAMP, LSG1, LSM1, LSM12, LSM14B, LSM2,
LSM4, LSM7, LSP1, LSR, LSS, LTA4H, LTAP1, LTBP1, LTBP3, LTBP4, LTBR, LTC4S, LTF, LTO1, LTV1, LUC7L, LUC7L2, LUC7L3, LURAP1, LUZP1, LUZP2, LY6D, LY6E, LY6H, LYAR,
LYG1, LYL1, LYPD1, LYPD5, LYPLA2, LYPLAL1, LYRM7, LYSET, LYSMD1, LYSMD2, LYVE1, LZIC, LZTFL1, LZTR1, LZTS1, M6PR, MAB21L2, MACF1, MACIR, MACROH2A1, MACROH2A2, MAD2L2, MADD, MAEA, MAF,
MAF1, MAFA, MAGEB18, MAGED1, MAGED2, MAGED4B, MAGI1, MAGI2, MAGI3, MAGOH, MAGT1, MAK, MAK16, MAL, MALSU1, MAMDC4, MAML1, MAML2, MAML3, MAMLD1, MAN1A2, MAN1B1, MAN1C1, MAN2A1, MAN2B1,
MAN2C1, MANBA, MANBAL, MANEAL, MANF, MANSC1, MAOA, MAP1A, MAP1B, MAP1LC3A, MAP1LC3B, MAP1S, MAP2, MAP2K1, MAP2K2, MAP2K3, MAP2K4, MAP2K5, MAP2K7, MAP3K1, MAP3K10, MAP3K11, MAP3K12, MAP3K13, MAP3K2,
MAP3K3, MAP3K4, MAP3K5, MAP3K7, MAP3K7CL, MAP3K9, MAP4, MAP4K2, MAP4K3, MAP4K5, MAP6, MAP6D1, MAP7, MAP7D1, MAP7D2, MAPK1, MAPK10, MAPK12, MAPK14, MAPK15, MAPK1IP1L, MAPK4, MAPK6, MAPK7, MAPK8,
MAPK8IP1, MAPK8IP2, MAPK8IP3, MAPK9, MAPKAP1, MAPKAPK2, MAPKAPK3, MAPKAPK5, MAPKBP1, MAPRE1, MAPRE2, MAPRE3, MAPT, MARCHF1, MARCHF2, MARCHF5, MARCHF6, MARCHF7, MARCHF8, MARCKS, MARK1, MARK3, MARK4, MARS1, MASP2,
MAST1, MAST2, MAST3, MAST4, MAT2A, MAT2B, MATN2, MATR3, MAVS, MAX, MAZ, MB, MBD1, MBD2, MBD3, MBD3L2, MBD4, MBD5, MBD6, MBIP, MBL2, MBNL1, MBNL2, MBOAT1, MBOAT2,
MBOAT7, MBP, MBTPS1, MBTPS2, MC5R, MCAM, MCAT, MCCC1, MCEMP1, MCF2, MCF2L, MCF2L2, MCFD2, MCHR1, MCL1, MCM3AP, MCM4, MCM5, MCMBP, MCOLN1, MCRIP2, MCUR1, MDC1, MDGA1, MDH1,
MDH2, MDK, MDM2, MDM4, MDN1, ME1, ME2, MEA1, MEAF6, MECP2, MECR, MED1, MED10, MED11, MED12, MED12L, MED13L, MED14, MED15, MED16, MED17, MED21, MED22, MED23, MED25,
MED27, MED28, MED29, MED30, MED31, MED4, MED6, MED7, MED8, MED9, MEF2A, MEF2C, MEF2D, MEGF10, MEGF8, MEGF9, MEIS1, MEIS3, MEN1, MEPCE, MERTK, MESD, MESP1, MEST, METAP1,
METAP2, METRN, METRNL, METTL13, METTL14, METTL16, METTL17, METTL22, METTL23, METTL25B, METTL26, METTL3, METTL5, METTL6, METTL9, MEX3C, MEX3D, MFAP1, MFAP3, MFAP3L, MFF, MFGE8, MFN1, MFN2, MFRP,
MFSD1, MFSD11, MFSD12, MFSD6, MGAT1, MGAT2, MGAT3, MGAT4A, MGAT4B, MGAT5, MGAT5B, MGLL, MGP, MGRN1, MGST1, MGST2, MGST3, MIA3, MIB1, MICAL1, MICAL2, MICAL3, MICOS10, MICOS13, MICU1,
MICU3, MID2, MIDN, MIEF1, MIEF2, MIEN1, MIER1, MIER2, MIER3, MIF, MIF4GD, MIGA1, MIGA2, MIIP, MIMS1, MIMS2, MINDY1, MINDY2, MINDY3, MINPP1, MIOS, MIR9-1HG, MIS12, MIS18A, MKLN1,
MKNK1, MKNK2, MKRN1, MKRN2, MKS1, MLC1, MLF1, MLF2, MLH1, MLH3, MLIP, MLLT1, MLLT10, MLLT11, MLLT6, MLNR, MLXIP, MLXIPL, MLYCD, MMAA, MMAB, MMACHC, MMADHC, MMD, MMD2,
MMGT1, MMP14, MMP16, MMP17, MMP2, MMP24, MMP28, MMS19, MMUT, MN1, MNAT1, MNDA, MNS1, MNT, MOAP1, MOB1A, MOB2, MOB3A, MOB3B, MOB4, MOBP, MOCS1, MOCS2, MOG, MOGAT3,
MOK, MON1A, MON1B, MORF4L1, MORF4L2, MORN4, MOSPD2, MOSPD3, MOV10, MPC1, MPC2, MPDZ, MPEG1, MPHOSPH10, MPHOSPH6, MPHOSPH8, MPHOSPH9, MPI, MPLKIP, MPP1, MPP2, MPPE1, MPRIP, MPST, MPV17,
MPV17L2, MPZL1, MRAS, MRC2, MRFAP1, MRFAP1L1, MRGBP, MRM1, MRM2, MRNIP, MRO, MROH1, MROH9, MRPL1, MRPL10, MRPL11, MRPL14, MRPL16, MRPL17, MRPL18, MRPL19, MRPL2, MRPL20, MRPL21, MRPL22,
MRPL23, MRPL24, MRPL28, MRPL3, MRPL32, MRPL34, MRPL35, MRPL36, MRPL37, MRPL38, MRPL39, MRPL4, MRPL40, MRPL41, MRPL42, MRPL45, MRPL46, MRPL47, MRPL48, MRPL49, MRPL51, MRPL52, MRPL53, MRPL55, MRPL57,
MRPL58, MRPL9, MRPS10, MRPS11, MRPS12, MRPS14, MRPS15, MRPS17, MRPS18A, MRPS18B, MRPS2, MRPS21, MRPS22, MRPS23, MRPS24, MRPS25, MRPS26, MRPS28, MRPS30, MRPS33, MRPS34, MRPS35, MRPS5, MRPS6, MRPS7,
MRS2, MRTFA, MRTO4, MSANTD2, MSANTD3-TMEFF1, MSANTD4, MSH2, MSH3, MSH6, MSI1, MSI2, MSL2, MSL3, MSLNL, MSMO1, MSN, MSRA, MST1, MSTO1, MT1A, MT1E, MT2A, MT3, MTA1, MTA2,
MTA3, MTAP, MTARC1, MTCH1, MTCH2, MTCL1, MTCL3, MTDH, MTERF4, MTF2, MTFMT, MTFR1L, MTG1, MTG2, MTHFD1, MTHFD2, MTHFR, MTIF2, MTIF3, MTMR10, MTMR12, MTMR14, MTMR2, MTMR3, MTMR4,
MTMR6, MTMR7, MTMR9, MTNAP1, MTO1, MTOR, MTPAP, MTPN, MTR, MTRF1L, MTRFR, MTRR, MTSS1, MTSS2, MTURN, MTUS1, MTX1, MUC2, MUL1, MUM1, MUS81, MUSK, MUSTN1, MUTYH, MVD,
MVK, MVP, MX1, MXD3, MXD4, MXI1, MXRA8, MYBBP1A, MYBPC1, MYC, MYCBP2, MYCL, MYCN, MYD88, MYDGF, MYEF2, MYG1, MYH1, MYH10, MYH11, MYH13, MYH14, MYH2, MYH4, MYH6,
MYH7, MYH7B, MYH9, MYL1, MYL11, MYL12B, MYL2, MYL5, MYL6, MYL7, MYL9, MYLIP, MYLK, MYNN, MYO10, MYO15B, MYO18A, MYO19, MYO1B, MYO1C, MYO1D, MYO1E, MYO1F, MYO1G, MYO5A,
MYO6, MYO7B, MYO9A, MYO9B, MYOM1, MYOT, MYOZ1, MYOZ3, MYPOP, MYRF, MYRIP, MYSM1, MYT1, MZF1, MZT2A, MZT2B, N4BP1, NAA16, NAA20, NAA25, NAA38, NAA40, NAA50, NAA60, NAAA,
NAB1, NAB2, NABP2, NACA, NACAD, NACC1, NACC2, NADK2, NADSYN1, NAE1, NAF1, NAGA, NAGK, NAGLU, NAGPA, NAIP, NANOS1, NANS, NAP1L1, NAP1L2, NAP1L3, NAP1L4, NAP1L5, NAPA, NAPB,
NAPG, NAPRT, NARF, NARS1, NASP, NAT14, NAT9, NAV1, NAV2, NAV3, NAXD, NAXE, NBAS, NBEA, NBEAL1, NBL1, NBPF3, NCALD, NCAM1, NCAM2, NCAN, NCAPD2, NCAPH2, NCBP1, NCBP2,
NCDN, NCK1, NCK2, NCKAP1, NCKAP5L, NCLN, NCOA1, NCOA2, NCOA3, NCOA5, NCOA6, NCOA7, NCOR1, NCOR2, NCS1, NCSTN, NDE1, NDEL1, NDFIP1, NDFIP2, NDN, NDNF, NDRG1, NDRG2, NDRG3,
NDRG4, NDST1, NDST2, NDUFA1, NDUFA10, NDUFA11, NDUFA2, NDUFA3, NDUFA5, NDUFA6, NDUFA7, NDUFA8, NDUFA9, NDUFAB1, NDUFAF3, NDUFAF6, NDUFB1, NDUFB10, NDUFB2, NDUFB4, NDUFB5, NDUFB7, NDUFB8, NDUFB9, NDUFC2,
NDUFS1, NDUFS2, NDUFS3, NDUFS4, NDUFS5, NDUFS6, NDUFS7, NDUFS8, NDUFV1, NDUFV2, NDUFV3, NEB, NEBL, NECAB1, NECAB2, NECAB3, NECAP1, NECAP2, NECTIN1, NECTIN2, NECTIN3, NEDD4L, NEDD8, NEFH, NEFM,
NEGR1, NEIL1, NEK1, NEK3, NEK4, NEK6, NEK7, NEK9, NELFCD, NELFE, NELL2, NEMF, NENF, NEO1, NES, NET1, NETO1, NETO2, NEU3, NEU4, NEUROD2, NEUROD4, NEUROD6, NEUROG1, NF1,
NF2, NFASC, NFAT5, NFATC1, NFATC2, NFATC2IP, NFATC3, NFE2L1, NFE2L2, NFIA, NFIB, NFIC, NFIX, NFKB1, NFKB2, NFKBIA, NFKBIB, NFKBID, NFKBIZ, NFRKB, NFX1, NFXL1, NFYA, NFYB, NFYC,
NGDN, NGEF, NHERF1, NHERF2, NHLRC2, NHP2, NHSL1, NHSL3, NIBAN3, NICN1, NIF3L1, NIFK, NIN, NINJ1, NINJ2, NIPA1, NIPA2, NIPAL3, NIPBL, NIPSNAP1, NIPSNAP2, NISCH, NIT1, NIT2, NKAIN4,
NKAP, NKAPD1, NKD1, NKIRAS1, NKIRAS2, NKTR, NKX2-2, NKX2-4, NKX6-1, NKX6-2, NKX6-3, NLGN2, NLGN3, NLGN4X, NLGN4Y, NLK, NMBR, NMD3, NME1, NME3, NME4, NME5, NME7, NMNAT2, NMRAL1,
NMT1, NMT2, NNAT, NNT, NOA1, NOAZFP, NOB1, NOL10, NOL11, NOL12, NOL3, NOL4L, NOL6, NOL7, NOL8, NOL9, NOLC1, NOM1, NONO, NOP10, NOP14, NOP53, NOP56, NOPCHAP1, NOS1,
NOS3, NOSIP, NOTCH1, NOTCH2, NOTCH3, NOVA1, NOVA2, NOXO1, NPAS2, NPAS3, NPAT, NPC1, NPC2, NPDC1, NPEPL1, NPEPPS, NPFF, NPHP3, NPIPA1, NPL, NPM1, NPM2, NPPB, NPPC, NPR2,
NPRL2, NPRL3, NPTN, NPTX1, NPTX2, NPTXR, NPY, NQO1, NQO2, NR1D1, NR1D2, NR1H2, NR1I2, NR2C1, NR2E1, NR2F1, NR2F2, NR2F6, NR3C1, NR3C2, NR4A1, NR4A2, NR4A3, NRAP, NRAS,
NRBP1, NRCAM, NRDC, NREP, NRG3, NRG4, NRGN, NRIP1, NRIP2, NRIP3, NRM, NRN1, NRSN1, NRSN2, NRXN1, NRXN2, NRXN3, NSA2, NSD2, NSD3, NSF, NSFL1C, NSG1, NSG2, NSMAF,
NSMCE1, NSMCE3, NSMCE4A, NSMF, NSRP1, NSUN2, NSUN4, NSUN5, NSUN6, NT5C2, NT5C3B, NT5DC2, NTF4, NTHL1, NTMT1, NTN3, NTRK2, NTRK3, NTSR2, NUBP1, NUBP2, NUCB1, NUCB2, NUCLEOLIN, NUDC,
NUDCD2, NUDCD3, NUDT1, NUDT11, NUDT12, NUDT14, NUDT15, NUDT16, NUDT18, NUDT2, NUDT21, NUDT3, NUDT4, NUDT5, NUDT9, NUFIP1, NUFIP2, NUMA1, NUMB, NUMBL, NUP133, NUP153, NUP155, NUP160, NUP188,
NUP205, NUP210, NUP214, NUP43, NUP50, NUP58, NUP62, NUP88, NUP93, NUP98, NUS1, NUTF2, NUTM2A, NUTM2F, NVL, NXF1, NXPE3, NXPH1, NXPH2, NYAP1, OAF, OARD1, OAS1, OAS2, OAT,
OAZ1, OAZ2, OBSCN-AS1, OBSL1, OCIAD1, OCRL, ODC1, ODF2, ODR4, OFD1, OGA, OGDH, OGDHL, OGFOD1, OGFR, OGFRL1, OGG1, OGT, OLFM1, OLFM2, OLFM3, OLFML2A, OLFML3, OLIG1, OLIG2,
OLR1, OMA1, OPA1, OPA3, OPALIN, OPCML, OPHN1, OPN3, OPTN, OR10G3, OR10G7, OR1K1, OR2L13, OR2L2, OR2M7, OR56B4, OR5A1, OR5AU1, OR6Y1, OR9A2, ORAI1, ORAI3, ORC3, ORC4, ORMDL1,
ORMDL2, ORMDL3, OS9, OSBP, OSBP2, OSBPL11, OSBPL1A, OSBPL2, OSBPL5, OSBPL6, OSBPL7, OSBPL8, OSBPL9, OSCP1, OSER1, OSGEP, OSGIN2, OSR1, OSTC, OSTF1, OSTM1, OTOS, OTUB1, OTUD3, OTUD5,
OTUD6B, OTUD7A, OTUD7B, OTX2, OXA1L, OXCT1, OXNAD1, OXR1, OXT, P2RX6, P2RX7, P2RY1, P2RY12, P4HA1, P4HB, PA2G4, PAAF1, PABIR2, PABIR3, PABPC1, PABPC1L, PABPC1L2A, PABPC4, PABPN1, PACC1,
PACRGL, PACS1, PACS2, PACSIN1, PACSIN2, PACSIN3, PADI2, PAEP, PAF1, PAFAH1B1, PAFAH1B2, PAFAH1B3, PAFAH2, PAGE1, PAGR1, PAICS, PAIP1, PAIP2, PAIP2B, PAK1, PAK1IP1, PAK2, PAK3, PAK4, PAK5,
PAK6, PALB2, PALD1, PALM, PALM2AKAP2, PALS1, PALS2, PAM, PAN2, PAN3, PANK2, PANK3, PANK4, PANX1, PANX2, PAPLN, PAPOLB, PAPOLG, PAPSS1, PAQR3, PAQR4, PAQR6, PAQR7, PAQR8, PARK7,
PARL, PARM1, PARN, PARP1, PARP10, PARP14, PARP4, PARP6, PARP8, PARVA, PARVG, PATJ, PATL1, PATZ1, PAX6, PAXBP1, PAXIP1, PAXX, PBRM1, PBX1, PBX2, PBX3, PBXIP1, PCBD1, PCBP1,
PCBP2, PCBP3, PCBP4, PCCB, PCDH1, PCDH10, PCDH11X, PCDH11Y, PCDH17, PCDH19, PCDH8, PCDH9, PCDHAC2, PCDHB10, PCDHB12, PCDHB13, PCDHB14, PCDHB15, PCDHB16, PCDHB2, PCDHB3, PCDHB4, PCDHB6, PCDHB7, PCED1A,
PCGF1, PCGF2, PCGF5, PCID2, PCIF1, PCLO, PCM1, PCMT1, PCMTD1, PCNA, PCNP, PCNT, PCNX1, PCNX4, PCOLCE, PCP4, PCSK1, PCSK1N, PCSK2, PCSK6, PCSK7, PCYOX1, PCYOX1L, PCYT1A, PCYT1B,
PDAP1, PDCD10, PDCD11, PDCD2, PDCD2L, PDCD4, PDCD5, PDCD6, PDCD6IP, PDCD7, PDCL, PDCL3, PDE12, PDE1A, PDE1B, PDE1C, PDE2A, PDE4A, PDE4B, PDE4D, PDE5A, PDE6A, PDE6B, PDE6D, PDE7A,
PDE8A, PDE8B, PDGFB, PDGFRA, PDGFRB, PDHA1, PDHB, PDHX, PDIA3, PDIK1L, PDK1, PDK2, PDK4, PDLIM3, PDLIM5, PDLIM7, PDP1, PDP2, PDPK1, PDPN, PDPR, PDS5A, PDS5B, PDXDC1, PDXK,
PDYN, PDZD11, PDZD2, PDZD4, PDZD8, PDZRN3, PEA15, PEAK1, PEF1, PEG10, PEG3, PELI1, PELI3, PELP1, PEMT, PENK, PEPD, PER1, PER2, PER3, PES1, PEX1, PEX10, PEX11B, PEX13,
PEX14, PEX16, PEX19, PEX26, PEX3, PEX5, PEX5L, PEX6, PFAS, PFDN1, PFDN2, PFDN5, PFDN6, PFKFB2, PFKFB3, PFKFB4, PFKL, PFKM, PFKP, PFN2, PGAM1, PGAM2, PGAP1, PGAP2, PGAP4,
PGAP6, PGBD5, PGD, PGGT1B, PGK1, PGLS, PGM1, PGM2L1, PGM3, PGM5, PGPEP1, PGRMC1, PGRMC2, PGS1, PHACTR1, PHACTR2, PHACTR3, PHAX, PHB1, PHB2, PHC1, PHC2, PHC3, PHF1, PHF10,
PHF11, PHF12, PHF13, PHF14, PHF19, PHF2, PHF20, PHF21A, PHF23, PHF24, PHF3, PHF6, PHF8, PHGDH, PHIP, PHKA1, PHKA2, PHKB, PHKG1, PHKG2, PHLDA1, PHLDA2, PHLDA3, PHLDB1, PHLPP1,
PHLPP2, PHPT1, PHRF1, PHYH, PHYHD1, PHYHIP, PHYKPL, PI16, PI4KA, PI4KB, PIANP, PIAS1, PIAS2, PIAS4, PICALM, PICK1, PID1, PIDD1, PIEZO2, PIGA, PIGC, PIGF, PIGG, PIGH, PIGK,
PIGM, PIGO, PIGQ, PIGS, PIGT, PIGU, PIGV, PIGX, PIGZ, PIH1D1, PIK3C2A, PIK3C2B, PIK3C3, PIK3CA, PIK3CB, PIK3CD, PIK3CD-AS1, PIK3CG, PIK3IP1, PIK3R1, PIK3R2, PIK3R3, PIK3R4, PIKFYVE, PILRA,
PILRB, PIM2, PIN1, PIN4, PINK1, PIP, PIP4K2A, PIP4K2B, PIP4K2C, PIP4P1, PIP4P2, PIP5K1A, PIP5K1C, PIPOX, PISD, PITHD1, PITPNA, PITPNM1, PITPNM2, PITPNM3, PITRM1, PIWIL4, PJA1, PJA2, PKD1,
PKD2, PKIA, PKM, PKMYT1, PKN1, PKN2, PKN3, PKNOX1, PKP2, PKP4, PLA2G12A, PLA2G4C, PLA2G6, PLAA, PLAAT3, PLAAT4, PLAT, PLBD2, PLCB1, PLCB2, PLCD1, PLCD3, PLCG1, PLCL1, PLD1,
PLD2, PLD3, PLD4, PLD6, PLEC, PLEKHA1, PLEKHA2, PLEKHA3, PLEKHA5, PLEKHA6, PLEKHA7, PLEKHB1, PLEKHB2, PLEKHF2, PLEKHG3, PLEKHG5, PLEKHH1, PLEKHH2, PLEKHJ1, PLEKHM2, PLEKHM3, PLEKHO1, PLEKHO2, PLGLB1, PLIN1,
PLIN2, PLLP, PLOD1, PLOD3, PLP1, PLP2, PLPBP, PLPP1, PLPP3, PLPP5, PLPP7, PLRG1, PLS3, PLSCR3, PLSCR4, PLTP, PLXDC1, PLXDC2, PLXNA1, PLXNA2, PLXNA3, PLXNA4, PLXNB1, PLXNB3, PLXND1,
PMEPA1, PML, PMM1, PMP2, PMP22, PMPCA, PMPCB, PMS1, PMVK, PNCK, PNISR, PNKD, PNKP, PNMA1, PNMA2, PNMA6A, PNMA8A, PNMA8B, PNMT, PNN, PNO1, PNPLA2, PNPLA6, PNPLA7, PNPLA8,
PNPO, PNPT1, PNRC1, PNRC2, POC1B, PODXL, PODXL2, POFUT2, POFUT3, POFUT4, POGK, POGLUT1, POGZ, POLA1, POLD1, POLD2, POLD4, POLDIP3, POLE3, POLE4, POLG, POLH, POLI, POLK, POLL,
POLM, POLR1A, POLR1C, POLR1G, POLR2A, POLR2B, POLR2C, POLR2E, POLR2F, POLR2G, POLR2H, POLR2I, POLR2J, POLR2K, POLR2L, POLR3A, POLR3B, POLR3C, POLR3D, POLR3E, POLR3G, POLR3GL, POLR3H, POLRMT, POM121,
POMGNT1, POMGNT2, POMP, POMT1, POMT2, POMZP3, PON2, POP7, POPDC1, POPDC2, POPDC3, POR, PORCN, POTEI, POU2F1, POU2F2, POU3F1, POU3F4, PP2D1, PPA1, PPAN-P2RY11, PPARD, PPARGC1A, PPARGC1B, PPCS,
PPDPF, PPFIA1, PPFIA3, PPFIA4, PPFIBP1, PPFIBP2, PPHLN1, PPIA, PPIB, PPID, PPIE, PPIF, PPIG, PPIH, PPIL1, PPIL2, PPIL4, PPIP5K1, PPIP5K2, PPM1A, PPM1B, PPM1D, PPM1E, PPM1F, PPM1G,
PPM1H, PPM1J, PPM1K, PPM1L, PPM1M, PPME1, PPOX, PPP1CA, PPP1CB, PPP1R10, PPP1R11, PPP1R12A, PPP1R12B, PPP1R12C, PPP1R13B, PPP1R14A, PPP1R14B, PPP1R14C, PPP1R14D, PPP1R15A, PPP1R15B, PPP1R16A, PPP1R16B, PPP1R18, PPP1R1A,
PPP1R1C, PPP1R2, PPP1R21, PPP1R26, PPP1R35, PPP1R36, PPP1R37, PPP1R3A, PPP1R3B, PPP1R3C, PPP1R8, PPP1R9A, PPP2CA, PPP2CB, PPP2R1A, PPP2R1B, PPP2R2A, PPP2R2B, PPP2R2C, PPP2R2D, PPP2R3A, PPP2R5A, PPP2R5B, PPP2R5C, PPP2R5D,
PPP2R5E, PPP3CA, PPP3CB, PPP3R2, PPP4C, PPP4R1, PPP4R2, PPP4R3B, PPP4R4, PPP5C, PPP6C, PPP6R3, PPRC1, PPT1, PPTC7, PPWD1, PPY, PQBP1, PRADC1, PRAF2, PRAG1, PRAM1, PRAP1, PRCC, PRCP,
PRDM10, PRDM2, PRDM4, PRDM8, PRDX1, PRDX3, PRDX4, PRDX5, PRDX6, PREB, PRELID3B, PREP, PREPL, PREX2, PRICKLE1, PRICKLE3, PRICKLE4, PRIMA1, PRKAA1, PRKAA2, PRKAB1, PRKAB2, PRKACA, PRKACB, PRKACG,
PRKAG1, PRKAR1A, PRKAR2A, PRKAR2B, PRKCA, PRKCB, PRKCD, PRKCE, PRKCG, PRKCI, PRKCQ, PRKCSH, PRKCZ, PRKDC, PRKRA, PRKRIP1, PRKX, PRLR, PRM2, PRMT1, PRMT2, PRMT2IP, PRMT5, PRMT6, PRNP,
PROCA1, PRODH, PROK2, PROSER3, PROX1, PRP4K, PRPF18, PRPF19, PRPF3, PRPF31, PRPF38B, PRPF39, PRPF4, PRPF40B, PRPF6, PRPF8, PRPS1, PRPSAP1, PRPSAP2, PRR11, PRR12, PRR13, PRR14, PRR14L, PRR18,
PRR3, PRR30, PRR4, PRR5L, PRR7, PRRC1, PRRC2B, PRRC2C, PRRG1, PRRT2, PRRT3, PRSS8, PRTG, PRUNE1, PRUNE2, PRXL2B, PSAP, PSAT1, PSD, PSD2, PSD3, PSD4, PSEN1, PSEN2, PSENEN,
PSG11, PSIP1, PSKH1, PSMA1, PSMA2, PSMA3, PSMA4, PSMA5, PSMA6, PSMA7, PSMB1, PSMB10, PSMB2, PSMB3, PSMB4, PSMB5, PSMB6, PSMB7, PSMC1, PSMC2, PSMC3, PSMC3IP, PSMC4, PSMC5, PSMC6,
PSMD10, PSMD11, PSMD12, PSMD13, PSMD14, PSMD2, PSMD3, PSMD4, PSMD5, PSMD7, PSMD8, PSMD9, PSME1, PSME2, PSME3, PSME3IP1, PSME4, PSMF1, PSMG1, PSMG3, PSPC1, PSRC1, PTBP1, PTBP2, PTBP3,
PTCD3, PTCH1, PTDSS1, PTDSS2, PTEN, PTER, PTGDS, PTGER1, PTGES2, PTGES3, PTGES3L-AARSD1, PTGFRN, PTGIR, PTGR2, PTGS1, PTGS2, PTH1R, PTK2, PTK2B, PTMA, PTMS, PTN, PTOV1, PTP4A1, PTP4A2,
PTPA, PTPDC1, PTPMT1, PTPN1, PTPN11, PTPN12, PTPN13, PTPN18, PTPN21, PTPN23, PTPN3, PTPN4, PTPN5, PTPN6, PTPN9, PTPRA, PTPRB, PTPRCAP, PTPRD, PTPRE, PTPRF, PTPRG, PTPRJ, PTPRK, PTPRM,
PTPRN, PTPRN2, PTPRR, PTPRS, PTPRT, PTPRU, PTPRZ1, PTRH1, PTS, PTTG1IP, PUF60, PUM1, PUM2, PURA, PURB, PUSL1, PVALB, PVR, PWP1, PWP2, PWWP2A, PXDC1, PXDN, PXK, PXMP2,
PXN, PXT1, PXYLP1, PYCR1, PYCR3, PYGB, PYGM, PYROXD1, PYURF, PZP, Q86VG9, Q8N843, Q8NAT4, Q96NP5, Q9H388, Q9H3B6, Q9H3C3, Q9HAZ8, QARS, QDPR, QKI, QPCTL, QPRT, QRSL1, QSER1
